hyperparathyroidism
Drosophila melanogaster, Alliance of Genome Resources disease annotations

A parathyroid gland disease characterized by an overactivity of the parathyroid glands, leading to an excess of parathyroid hormone in the body.

Identifier: DOID:13543
Parent terms: is a parathyroid gland disease
Child terms with annotated genes: primary hyperparathyroidism (2); secondary hyperparathyroidism (5)
Evidence codes: IEA electronic annotation

Associated genes (7):
- iav (inactive): implicated via orthology, IEA based on TRPV6 (Hsa)
- gcm (glial cells missing): implicated via orthology, IEA based on GCM2 (Hsa)
- nan (nanchung): implicated via orthology, IEA based on TRPV6 (Hsa)
- hyx (hyrax): implicated via orthology, IEA based on CDC73 (Hsa), Cdc73 (Mmu)
- Myc (Myc): marker via orthology, IEA based on MYC (Hsa)
- Mnn1 (Menin 1): implicated via orthology, IEA based on MEN1 (Hsa), Men1 (Mmu)
- gcm2 (gcm2): implicated via orthology, IEA based on GCM2 (Hsa)

Further genes annotated to more specific terms (6):
CG31121, dod, CycD, Hr96, CG9701, CG7497
